# carbohydrate phosphatase activity

Organism: Macaca mulatta
Source: Gene Ontology annotations
Aspect: molecular function
Evidence codes: IEA electronic annotation

Catalysis of the reaction: carbohydrate phosphate + H2O = carbohydrate + phosphate.

Genes annotated directly (1):
- EPM2A (EPM2A glucan phosphatase, laforin): enables, IEA

Further genes annotated to more specific terms (16):
- A0A5F8A479
- A0A5F8ATV9
- C12orf5
- CCND2 (cyclin D2)
- FBP1 (fructose-bisphosphatase 1)
- FBP2 (fructose-bisphosphatase 2)
- G6PC1 (glucose-6-phosphatase catalytic subunit 1)
- G6PC2 (glucose-6-phosphatase catalytic subunit 2)
- G6PC3 (glucose-6-phosphatase catalytic subunit 3)
- IMPA1 (inositol monophosphatase 1)
- IMPA2 (inositol monophosphatase 2)
- PFKFB1 (6-phosphofructo-2-kinase/fructose-2,6-biphosphatase 1)
- PFKFB2 (6-phosphofructo-2-kinase/fructose-2,6-biphosphatase 2)
- PFKFB3 (6-phosphofructo-2-kinase/fructose-2,6-biphosphatase 3)
- PFKFB4 (6-phosphofructo-2-kinase/fructose-2,6-biphosphatase 4)
- TIGAR (TP53 induced glycolysis regulatory phosphatase)

Identifier: GO:0019203
Parent terms: is a phosphatase activity
Child terms with annotated genes: sugar-phosphatase activity (16)
